Set: Cytochrome P450 metabolism of xenobiotics
Species: Homo sapiens
Database: Enrichr library BioPlanet 2019
Set type: genes taking part in a curated pathway
Resource: https://tripod.nih.gov/bioplanet/

Genes (15):
CYP1A1, CYP1A2, CYP2A13, CYP2A6, CYP2B6, CYP2C18, CYP2C19, CYP2C8, CYP2C9, CYP2D6, CYP2E1, CYP2F1, CYP3A4, CYP3A5, CYP3A7
